myopathy
Homo sapiens, DISEASES (Jensen lab), knowledge channel; confidence from 1 to 5

A muscular disease in which the muscle fibers do not function resulting in muscular weakness.

Identifier: DOID:423
Synonyms: Myopathic Condition; Myopathic Conditions; Myopathies
Parent terms: is a muscle tissue disease
Child terms with annotated genes: myofibrillar myopathy (8); congenital myopathy (29); myositis (10); mitochondrial myopathy (33); muscular atrophy (3); myopathy of extraocular muscle (1); muscular dystrophy (77)

Genes annotated directly (1):
- DYSF (dysferlin): confidence 3, AmyCo | confidence 5, MedlinePlus | confidence 4, UniProtKB-KW

Genes annotated directly: confidence 5, MedlinePlus (27):
- MTM1 (myotubularin 1)
- DNM2 (dynamin 2)
- MT-TS2 (mitochondrially encoded tRNA serine 2 (AGU/C))
- MT-TT (mitochondrially encoded tRNA threonine)
- MYH7 (myosin heavy chain 7)
- SPEG (striated muscle enriched protein kinase)
- CCDC78 (coiled-coil domain containing 78)
- MT-TL1 (mitochondrially encoded tRNA leucine 1 (UUA/G))
- MT-TS1 (mitochondrially encoded tRNA serine 1 (UCN))
- MT-TH (mitochondrially encoded tRNA histidine)
- AFG3L2 (AFG3 like matrix AAA peptidase subunit 2)
- MT-TV (mitochondrially encoded tRNA valine)
- STAC3 (SH3 and cysteine rich domain 3)
- PABPN1 (poly(A) binding protein nuclear 1)
- BIN1 (bridging integrator 1)
- CNBP (CCHC-type zinc finger nucleic acid binding protein)
- RYR1 (ryanodine receptor 1)
- SPG7 (SPG7 matrix AAA peptidase subunit, paraplegin)
- MT-TF (mitochondrially encoded tRNA phenylalanine)
- OPA1 (OPA1 mitochondrial dynamin like GTPase)
- MT-TP (mitochondrially encoded tRNA proline)
- DUX4 (double homeobox 4)
- SMCHD1 (structural maintenance of chromosomes flexible hinge domain containing 1)
- DMPK (DM1 protein kinase)
- MT-TK (mitochondrially encoded tRNA lysine)
- MT-TI (mitochondrially encoded tRNA isoleucine)
- GNE (glucosamine (UDP-N-acetyl)-2-epimerase/N-acetylmannosamine kinase)

Genes annotated directly: confidence 5, MedlinePlus | confidence 4, UniProtKB-KW (69):
ACTA1 ANO5 B3GALNT2 B4GAT1 BAG3 CAPN3 CFL2 COL6A1 COL6A2 COL6A3 CRPPA CRYAB DAG1 DES DNA2 DNAJB6 EMD FHL1 FKRP FKTN FLNC GMPPB HNRNPDL HSPB8 KBTBD13
KLHL40 KLHL41 LAMA2 LARGE1 LDB3 LMNA LMOD3 MT-ND1 MT-ND5 MYOT NEB PLEC POGLUT1 POLG POLG2 POMGNT1 POMGNT2 POMK POMT1 POMT2 POPDC1 POPDC3 RNASEH1 RRM2B RXYLT1
SELENON SGCA SGCB SGCD SGCG SLC25A4 SYNE1 SYNE2 TCAP TK2 TMEM43 TNNT1 TNPO3 TPM2 TPM3 TRAPPC11 TRIM32 TTN TWNK

Genes annotated directly: confidence 4, UniProtKB-KW (31):
BET1 CAV3 CHKB COL12A1 DGUOK DPM1 DPM2 DPM3 GGPS1 GIPC1 GOSR2 HMGCR INPP5K ITGA7 JAG2 KY LIMS2 MGME1 MT-ND4 MT-ND6 MYL2 MYPN PYROXD1 RRM1 SNUPN
SVIL TOP3A TOR1AIP1 TRIP4 TYMP UNC45B

Further genes annotated to more specific terms (17):
- ASAH1 (N-acylsphingosine amidohydrolase 1)
- TAAR1 (trace amine associated receptor 1)
- HNRNPA2B1 (heterogeneous nuclear ribonucleoprotein A2/B1)
- VCP (valosin containing protein)
- SUCLA2 (succinate-CoA ligase ADP-forming subunit beta)
- CLCN1 (chloride voltage-gated channel 1)
- COMT (catechol-O-methyltransferase)
- SCN4A (sodium voltage-gated channel alpha subunit 4)
- MT-ATP6 (mitochondrially encoded ATP synthase 6)
- PFKM (phosphofructokinase, muscle)
- HNRNPA1 (heterogeneous nuclear ribonucleoprotein A1)
- OTULIN (OTU deubiquitinase with linear linkage specificity)
- SLC6A4 (solute carrier family 6 member 4)
- ADRB2 (adrenoceptor beta 2)
- FBXL4 (F-box and leucine rich repeat protein 4)
- SLC16A2 (solute carrier family 16 member 2)
- HTR2A (5-hydroxytryptamine receptor 2A)
